# adhesions of uterus

Organism: Rattus norvegicus
Source: Alliance of Genome Resources disease annotations
Evidence codes: IEA electronic annotation; IEP expression pattern; IMP mutant phenotype

A uterine disease that is characterized by the presence of scar tissue which attaches the uterus to another structure.

Associated genes (2):
- Kdr (kinase insert domain receptor): marker via orthology, IEA based on KDR (Hsa) | implicated, IMP PMID:31596310
- Vegfa (vascular endothelial growth factor A): marker, IEP PMID:31596310

Identifier: DOID:13812
Synonyms: band of uterus; intrauterine adhesions; intrauterine synechiae
Parent terms: is a uterine disease
